# urinary incontinence

Organism: Mus musculus (genes given as human orthologs)
Source: Harmonizome dataset MPO Gene-Phenotype Associations
Set type: phenotype
Association: gene-phenotype associations from phenotyping studies of knockout mice
Measurement: association by various assays depending on phenotype

Loss of the ability to control the urinary bladder leading to involuntary urination. (Human Phenotype Ontology, HP_0000020)

Genes (7):
CHRNA3, DST, HTR3A, KCNMA1, PI4K2A, TAC1, TRPV4

Link: http://www.informatics.jax.org/searches/Phat.cgi?id=MP:0003280
